Organism: Homo sapiens
Source: GTRD 20.06 (part 1 of 3)
Method: at least one ChIP-seq meta-cluster of the factor in the promoter, -1000 to +100 bp from the transcription start site

Bound genes (7792):
A2M, AAAS, AADAC, AAGAB, AAK1, AAR2, AARS1, AARS2, AASDHPPT, AATF, ABALON, ABCA15P, ABCA17P, ABCA3, ABCB10, ABCB6, ABCB9, ABCC1, ABCC3, ABCC4, ABCC5, ABCD1, ABCD4, ABCE1, ABCF3,
ABHD12, ABHD13, ABHD14A, ABHD14A-ACY1, ABHD14B, ABHD16A, ABHD2, ABHD3, ABHD5, ABHD6, ABI2, ABITRAM, ABL1, ABLIM1, ABO, ABR, ABRAXAS2, ABT1, ABTB1, ABTB2, AC000035.1, AC001226.1, AC002094.4, AC002310.2, AC002310.4,
AC002470.1, AC003070.1, AC003101.2, AC003102.1, AC004156.1, AC004233.1, AC004233.2, AC004771.4, AC004803.1, AC004839.2, AC004854.2, AC004895.1, AC004908.2, AC005072.1, AC005096.1, AC005225.2, AC005256.1, AC005288.1, AC005339.1, AC005342.1, AC005391.1, AC005520.5, AC005618.3, AC005696.1, AC005920.1,
AC005920.3, AC006064.1, AC006076.1, AC006116.9, AC006449.6, AC006483.2, AC007029.1, AC007272.1, AC007405.3, AC007601.2, AC007637.1, AC007996.1, AC008115.1, AC008403.3, AC008406.3, AC008443.4, AC008592.2, AC008686.1, AC008735.1, AC008735.2, AC008750.5, AC008825.1, AC008870.3, AC009053.2, AC009061.1,
AC009065.1, AC009087.1, AC009088.2, AC009095.1, AC009097.4, AC009118.2, AC009126.1, AC009133.4, AC009163.7, AC009309.1, AC009403.2, AC009570.1, AC009812.1, AC009961.1, AC010271.2, AC010327.5, AC010333.3, AC010401.1, AC010504.1, AC010654.1, AC010761.2, AC010761.5, AC010913.1, AC010973.2, AC011481.1,
AC011491.3, AC011498.2, AC011511.3, AC011700.1, AC011815.1, AC012065.3, AC012150.1, AC012184.1, AC012358.3, AC012531.1, AC013394.1, AC013565.3, AC013762.1, AC015802.1, AC015802.3, AC015802.4, AC015802.5, AC015849.2, AC015849.4, AC015912.3, AC016257.1, AC016405.2, AC016737.1, AC016773.1, AC016876.3,
AC016999.1, AC017083.1, AC017104.3, AC018552.2, AC018653.1, AC019131.1, AC020765.2, AC020910.5, AC020978.4, AC021016.3, AC021491.1, AC022098.2, AC022098.4, AC022146.2, AC022154.1, AC022167.1, AC022364.1, AC022400.2, AC022613.2, AC023137.1, AC023509.3, AC023906.3, AC024267.6, AC024651.2, AC025259.1,
AC025271.3, AC026191.1, AC026401.1, AC026691.1, AC026803.2, AC027031.2, AC027307.3, AC027601.3, AC027796.1, AC034102.3, AC034102.6, AC048341.2, AC067930.1, AC068205.2, AC068675.1, AC068724.1, AC068831.6, AC073046.1, AC073263.2, AC073283.2, AC073314.1, AC073896.4, AC074044.1, AC074212.1, AC074286.1,
AC078846.1, AC078850.2, AC079305.1, AC079305.3, AC079766.1, AC079949.1, AC079949.2, AC083843.2, AC083880.1, AC084018.2, AC084871.1, AC087239.1, AC087276.2, AC087388.1, AC087521.3, AC087623.2, AC090164.2, AC090527.3, AC090607.5, AC090844.2, AC091133.3, AC091271.1, AC091729.2, AC092067.1, AC092068.1,
AC092068.3, AC092069.1, AC092120.1, AC092143.2, AC092168.2, AC092807.3, AC092944.1, AC093152.1, AC093503.1, AC093512.1, AC093620.1, AC093677.2, AC093911.1, AC096536.2, AC096649.1, AC096920.1, AC097641.2, AC098934.4, AC099343.2, AC099344.2, AC099524.1, AC099811.5, AC100793.2, AC103591.3, AC104123.1,
AC104187.1, AC104534.1, AC104662.2, AC105137.2, AC106028.2, AC106028.4, AC106874.1, AC107884.2, AC108134.2, AC110285.4, AC110285.5, AC110285.6, AC110769.1, AC110769.2, AC111170.1, AC111182.1, AC112220.2, AC112907.3, AC114956.3, AC117383.1, AC117394.2, AC118553.1, AC120024.1, AC120498.9, AC124276.1,
AC124283.1, AC126175.2, AC127002.2, AC128709.3, AC129492.2, AC130650.1, AC131235.3, AC132217.1, AC132872.1, AC132872.3, AC133550.3, AC133552.5, AC133919.1, AC134349.1, AC134772.1, AC135050.5, AC135178.4, AC137590.2, AC137630.3, AC137834.2, AC138512.1, AC138811.1, AC139149.1, AC139530.1, AC139887.4,
AC142472.1, AC145207.7, AC145285.3, AC145285.6, AC233992.3, AC242426.2, AC242426.3, AC243654.1, AC245014.1, AC245014.3, AC245052.1, AC245140.2, AC245884.8, AC254629.1, ACACA, ACACB, ACAD10, ACADM, ACAP3, ACAT1, ACBD3, ACBD4, ACD, ACER3, ACHE,
ACIN1, ACKR2, ACOT13, ACOT2, ACOT7, ACOT8, ACOX1, ACP1, ACP2, ACSF3, ACSL1, ACSL3, ACSL5, ACSM3, ACSS3, ACTB, ACTG1, ACTG1P25, ACTL6A, ACTN1, ACTN4, ACTR1B, ACTR2, ACTR3, ACTR3B,
ACTR3C, ACTR8, ACVR1, ACVR2B, ACYP2, ADAM10, ADAM17, ADAM29, ADAM9, ADAMTS1, ADAMTS14, ADAMTS6, ADAMTSL4, ADAP1, ADAR, ADARB1, ADAT2, ADAT3, ADCK1, ADCY10, ADCY10P1, ADCY3, ADD1, ADGRE5, ADGRG6,
ADGRL1, ADGRL1-AS1, ADH5, ADI1, ADK, ADM2, ADM5, ADNP, ADNP-AS1, ADPGK, ADPRS, ADRM1, ADSL, AEBP2, AEN, AF129075.2, AF129408.1, AFDN, AFF1, AFF4, AFF4-DT, AFG1L, AFG3L1P, AFMID, AGA,
AGAP1, AGAP1-IT1, AGAP3, AGBL3, AGBL5, AGBL5-AS1, AGFG1, AGK, AGK-DT, AGL, AGO1, AGO2, AGO3, AGPAT1, AGPAT2, AGPAT3, AGPAT5, AGPS, AGPS-DT, AGRN, AGXT, AHCTF1, AHCY, AHCYL1, AHDC1,
AHI1, AHI1-DT, AHSA1, AHSA2P, AIDA, AIFM1, AIG1, AIMP2, AJ003147.1, AJ003147.2, AJUBA, AK2, AK7, AK8, AKAP1, AKAP10, AKAP17A, AKAP5, AKAP8, AKAP9, AKIP1, AKIRIN1, AKIRIN2, AKR1A1, AKR1C1,
AKR1C3, AKR7A2, AKT1S1, AKT2, AL008636.1, AL021707.1, AL021878.2, AL022313.2, AL022322.1, AL022328.1, AL023803.3, AL023806.1, AL031432.3, AL031600.2, AL031665.2, AL031666.3, AL034428.1, AL049780.2, AL049796.1, AL080276.2, AL109811.4, AL109945.1, AL110115.2, AL117332.1, AL117335.1,
AL117379.1, AL118522.1, AL121772.2, AL121906.1, AL132712.1, AL132857.1, AL133243.2, AL133346.1, AL133396.2, AL135960.1, AL136131.3, AL136301.1, AL136309.4, AL137060.3, AL137784.2, AL137798.1, AL137802.2, AL137856.1, AL138831.1, AL138966.2, AL139120.1, AL139246.5, AL139286.2, AL139288.1, AL157400.5,
AL158071.4, AL158152.2, AL158211.3, AL160408.4, AL161668.4, AL161937.1, AL162258.2, AL162311.3, AL162497.1, AL353708.3, AL353747.2, AL353771.1, AL353803.4, AL354892.1, AL355001.2, AL355303.1, AL355490.2, AL355803.1, AL356309.1, AL356309.2, AL356488.2, AL356740.3, AL357033.1, AL357314.1, AL358115.1,
AL358472.4, AL358933.1, AL359182.1, AL359711.2, AL359878.1, AL359915.1, AL360012.1, AL391069.3, AL391335.1, AL391834.2, AL392046.1, AL392172.1, AL442128.2, AL445645.1, AL451085.1, AL512380.2, AL512598.1, AL583722.2, AL583722.4, AL592166.1, AL592295.4, AL592402.1, AL592424.1, AL611929.1, AL627171.1,
AL645608.1, AL645608.7, AL645941.1, AL645941.3, AL662844.4, AL691403.2, AL731577.2, AL928654.2, ALB, ALDH16A1, ALDH1A2, ALDH1L2, ALDH3A2, ALDH5A1, ALDH9A1, ALDOA, ALG1, ALG10B, ALG11, ALG13, ALG3, ALG5, ALG8, ALKBH2, ALKBH3,
ALKBH3-AS1, ALKBH5, ALOXE3, ALPL, ALYREF, AMBRA1, AMDHD2, AMFR, AMH, AMMECR1, AMOTL2, AMPD3, AMZ2, AMZ2P1, ANAPC1, ANAPC10, ANAPC11, ANAPC16, ANAPC2, ANAPC4, ANAPC5, ANG, ANGEL1, ANGEL2, ANK1,
ANKAR, ANKEF1, ANKIB1, ANKLE2, ANKMY1, ANKMY2, ANKRD10, ANKRD11, ANKRD11-AS2, ANKRD11-AS3, ANKRD11-DT, ANKRD12, ANKRD13B, ANKRD13C, ANKRD13C-DT, ANKRD13D, ANKRD16, ANKRD17, ANKRD17-DT, ANKRD24, ANKRD27, ANKRD28, ANKRD31, ANKRD36, ANKRD37,
ANKRD40, ANKRD46, ANKRD50, ANKRD52, ANKRD55, ANKRD55-AS1, ANKS1A, ANKS4B, ANKUB1, ANKZF1, ANLN, ANO10, ANO6, ANP32A, ANP32B, ANP32E, ANPEP, ANTKMT, ANTXR2, ANXA2, ANXA2R, ANXA4, ANXA7, ANXA9, AP000547.3,
AP000692.2, AP000769.2, AP000892.1, AP000894.4, AP001160.3, AP001178.1, AP001432.1, AP001437.1, AP002433.1, AP003068.1, AP003068.3, AP003119.3, AP003396.3, AP003419.2, AP003680.1, AP004609.1, AP004609.3, AP005329.3, AP006621.1, AP006621.4, AP1AR, AP1G1, AP1G2, AP1M1, AP1S2,
AP2A1, AP2A2, AP2S1, AP3D1, AP3M2, AP3S1, AP4B1, AP4E1, AP4S1, AP5M1, AP5S1, APAF1, APBA3, APBB3, APC, APEH, APEX1, APLP2, APOA1, APOA2, APOB, APOC2, APOC3, APOH, APOL3,
APOLD1, APOO, APPBP2, APRT, APTR, APTX, AQP11, ARAP1, ARCN1, AREG, ARF1, ARF3, ARF4, ARF5, ARF6, ARFGAP2, ARFGAP3, ARFIP2, ARFRP1, ARGLU1, ARHGAP1, ARHGAP18, ARHGAP21, ARHGAP22, ARHGAP25,
ARHGAP27, ARHGAP31-AS1, ARHGAP4, ARHGAP45, ARHGAP5, ARHGAP6, ARHGDIA, ARHGDIG, ARHGEF1, ARHGEF10, ARHGEF11, ARHGEF12, ARHGEF16, ARHGEF17, ARHGEF19, ARHGEF2, ARHGEF2-AS2, ARHGEF25, ARHGEF37, ARHGEF6, ARHGEF7, ARID1A, ARID1B, ARID2, ARID3C,
ARID4B, ARID5A, ARIH1, ARL15, ARL2, ARL2-SNX15, ARL4A, ARL5B, ARL6, ARL6IP1, ARL6IP4, ARL6IP6, ARL8B, ARMC1, ARMC10, ARMC5, ARMCX3, ARMH1, ARMH3, ARPC1A, ARPC1B, ARPC3, ARPC4, ARPC4-TTLL3, ARPC5L,
ARPP19, ARRB1, ARRDC1, ARRDC2, ARRDC3, ARRDC3-AS1, ARSB, ARSG, ARSI, ASAH2B, ASB1, ASCC1, ASCC2, ASCC3, ASF1A, ASF1B, ASGR1, ASGR2, ASH1L, ASH1L-AS1, ASH2L, ASIC3, ASL, ASNS, ASPSCR1,
ASTE1, ASTN2, ASXL1, ASXL2, ATAD2, ATAD2B, ATAD3A, ATAD5, ATAT1, ATE1, ATF1, ATF3, ATF5, ATF6, ATF7, ATF7-NPFF, ATF7IP, ATF7IP2, ATG10, ATG12, ATG13, ATG16L2, ATG3, ATG4C, ATG9A,
ATG9B, ATIC, ATL1, ATL2, ATMIN, ATN1, ATOSA, ATOX1, ATP11A, ATP11C, ATP13A1, ATP13A3, ATP13A4, ATP1A1, ATP1A1-AS1, ATP1B1, ATP1B3, ATP23, ATP2A2, ATP2C1, ATP5F1A, ATP5F1B, ATP5F1D, ATP5MC1, ATP5MC3,
ATP5MF, ATP5MF-PTCD1, ATP5MG, ATP5MJ, ATP5MK, ATP5PD, ATP5PF, ATP6V0A1, ATP6V0A2, ATP6V0B, ATP6V0D1, ATP6V0D1-DT, ATP6V1A, ATP6V1E1, ATP6V1G1, ATP6V1G2, ATP6V1H, ATP7B, ATP8B1-AS1, ATP8B2, ATP9B, ATPAF1, ATPSCKMT, ATR, ATRAID,
ATXN1, ATXN1L, ATXN2, ATXN2-AS, ATXN2L, ATXN7L1, ATXN7L2, ATXN7L3, ATXN7L3-AS1, AUH, AUNIP, AUP1, AURKAIP1, AURKB, AXDND1, AXIN2, AXL, AZI2, B2M, B3GALNT2, B3GALT1-AS1, B3GALT4, B3GALT6, B3GALT9, B3GAT3,
B3GLCT, B3GNT2, B4GALNT1, B4GALNT4, B4GALT2, B4GALT4, B4GALT5, B4GALT6, B4GALT7, B9D2, BACC1, BACH2, BAG1, BAG3, BAG4, BAG5, BAG6, BAHCC1, BAIAP2, BAIAP2-DT, BAIAP2L1, BAIAP2L2, BANF1, BANP, BAP1,
BAZ1A, BAZ1A-AS1, BAZ1B, BAZ2B, BBC3, BBIP1, BBLN, BBOF1, BBX, BCAM, BCAN-AS2, BCAP29, BCAP31, BCAR1, BCAR3, BCAS3, BCAS4, BCAT1, BCAT2, BCCIP, BCDIN3D-AS1, BCKDK, BCL10, BCL2L1, BCL2L11,
BCL2L12, BCL2L13, BCL2L2, BCL2L2-PABPN1, BCL3, BCL6, BCL7B, BCL9, BCOR, BCORL1, BCR, BCRP8, BCS1L, BDH1, BDNF-AS, BDP1, BECN1, BEND3, BEND6, BFAR, BFSP1, BHLHE40, BICD1, BICD2, BICRA,
BICRAL, BID, BIN3, BIRC3, BIRC5, BIVM, BLCAP, BLMH, BLOC1S1, BLOC1S4, BLOC1S6, BLTP3B-DT, BLVRA, BMERB1, BMF, BMI1, BMP1, BMP2K, BMP2K-DT, BMP4, BMPR2, BMS1, BNIP1, BNIP2, BOD1,
BOD1L1, BOLA1, BOLA3, BOLA3-DT, BOP1, BORCS5, BORCS8, BPHL, BPIFB2, BPNT1, BPTF, BRAF, BRAP, BRAT1, BRCA1, BRCA2, BRD10, BRD2, BRD3OS, BRD4, BRICD5, BRIX1, BRK1, BRME1, BRMS1L,
BROX, BRPF1, BRWD1, BSCL2, BSG, BTAF1, BTBD1, BTBD19, BTBD2, BTBD3, BTF3, BTF3L4, BTG1, BTG2, BTG2-DT, BTK, BTN2A1, BUB3, BUD13, BUD13-DT, BUD23, BUD31, BX284668.6, BX322234.2, BZW1,
BZW1-AS1, BZW2, C10orf88, C10orf95, C10orf95-AS1, C11orf24, C11orf68, C11orf98, C12orf56, C12orf57, C14orf119, C14orf39, C14orf93, C15orf40, C16orf95, C16orf95-DT, C17orf58, C17orf67, C17orf75, C18orf32, C19orf12, C19orf25, C19orf44, C19orf48P, C19orf53,
C1orf122, C1orf174, C1orf216, C1orf35, C1orf53, C1QL4, C1QTNF1, C1RL, C1RL-AS1, C2, C20orf204, C21orf58, C21orf91, C22orf39, C2CD2L, C2CD5, C2orf42, C2orf68, C2orf69, C2orf92, C3, C3orf38, C4orf33, C4orf36, C5orf24,
C5orf63, C6orf136, C6orf47, C6orf62, C7orf25, C8G, C8orf33, C8orf58, C8orf76, C8orf88, C9orf43, C9orf85, CA11, CA14, CA5A, CA5BP1, CA8, CA9, CAB39, CAB39L, CABIN1, CABLES1, CABLES2, CACNA1H, CACNB3,
CACNB4, CACYBP, CAGE1, CALM1, CALM2, CALM3, CALR, CALY, CAMK1, CAMK2G, CAMK2N1, CAMKMT, CAMLG, CAMTA1, CAND1, CAND2, CANX, CAP1P2, CAPG, CAPN15, CAPRIN1, CAPS2, CAPZA1, CAPZA2, CAPZB,
CARD10, CARD8, CARD9, CARHSP1, CARHSP1-DT, CARM1, CARMIL2, CARMIL3, CARS2, CASC11, CASC2, CASC3, CASD1, CASKIN1, CASKIN2, CASP10, CASP2, CASP3, CASP8, CAST, CASTOR3P, CATIP-AS1, CATSPER2P1, CATSPERD, CATSPERZ,
CAV2, CAV2-DT, CBARP, CBLL1, CBLN3, CBX1, CBX2, CBX3, CBX3P2, CBX4, CBX5, CBX8, CC2D1A, CC2D1B, CCAR1, CCAR2, CCDC106, CCDC112, CCDC12, CCDC121, CCDC124, CCDC125, CCDC134, CCDC137, CCDC138,
CCDC144NL, CCDC157, CCDC159, CCDC163, CCDC167, CCDC18, CCDC183, CCDC34, CCDC39-AS1, CCDC47, CCDC57, CCDC59, CCDC6, CCDC66, CCDC7, CCDC77, CCDC8, CCDC82, CCDC88A, CCDC88C, CCDC88C-DT, CCDC9, CCDC91, CCDC9B, CCN1,
CCN2, CCNB1, CCNB2, CCNC, CCND2, CCND3, CCNDBP1, CCNE1, CCNE2, CCNF, CCNG1, CCNG2, CCNI, CCNL1, CCNL2, CCNT1, CCNY, CCPG1, CCR6, CCS, CCT2, CCT3, CCT4, CCT5, CCT6A,
CCT8, CD151, CD164, CD276, CD2AP, CD320, CD37, CD55, CD58, CD63, CD63-AS1, CD68, CD81-AS1, CD99L2, CD99P1, CDC16, CDC25A, CDC25B, CDC25C, CDC34, CDC37, CDC37L1, CDC37L1-DT, CDC40, CDC42,
CDC42BPG, CDC42EP1, CDC42EP2, CDC42EP4, CDC42SE1, CDC45, CDC6, CDC7, CDC73, CDCA2, CDCA5, CDH2, CDH24, CDHR2, CDHR3, CDIPT, CDIPTOSP, CDK1, CDK11A, CDK11B, CDK12, CDK16, CDK19, CDK2AP1, CDK4,
CDK5RAP1, CDK5RAP2, CDK6, CDK9, CDKL3, CDKN1B, CDKN1C, CDKN2AIP, CDKN2C, CDR2L, CDRT15P3, CDS2, CDT1, CDV3, CDYL, CDYL-AS1, CEACAM16-AS1, CEBPA, CEBPA-DT, CEBPB-AS1, CEBPG, CECR2, CELF1, CELF5, CELSR3,
CEMP1, CENPA, CENPB, CENPBD1P, CENPC, CENPF, CENPH, CENPL, CENPN, CENPS, CENPS-CORT, CENPT, CENPU, CENPV, CEP120, CEP131, CEP135, CEP164, CEP170, CEP19, CEP192, CEP250, CEP295, CEP44, CEP57,
CEP76, CEP95, CEPT1, CERCAM, CERS2, CERS4, CERS5, CETN3, CETN3-AS1, CFAP20, CFAP206, CFAP221, CFAP52, CFAP69, CFB, CFL1, CFLAR, CGGBP1, CGN, CGNL1, CHAC1, CHAF1B, CHAMP1, CHCHD10, CHCHD2,
CHCHD4, CHCHD7, CHCT1, CHD1, CHD1L, CHD2, CHD4, CHD8, CHD9, CHFR, CHIC2, CHID1, CHML, CHMP1A, CHMP3, CHMP4A, CHMP4B, CHMP5, CHMP6, CHN2, CHPT1, CHRAC1, CHROMR, CHST10, CHST2,
CHTF18, CHTF8, CIAO3, CIC, CIDEB, CIDECP1, CIMIP2B, CIPC, CIRBP, CIRSR, CISD3, CITED2, CIZ1, CKAP2, CKAP2-DT, CKB, CKLF, CKMT2-AS1, CKS2, CLASP1, CLASRP, CLCN7, CLDN6, CLDN7, CLEC4OP,
CLHC1, CLIC1, CLIC4, CLIP1, CLK1, CLK2, CLK3, CLK4, CLN5, CLN6, CLN8, CLN8-AS1, CLNS1A, CLOCK, CLPB, CLPP, CLPTM1, CLPTM1L, CLPX, CLTA, CLTC, CLTCL1, CLU, CLUH, CMAS,
CMBL, CMC1, CMC2, CMPK1, CMTM2, CMTM3, CMTR1, CNBD2, CNIH1, CNIH3, CNOT1, CNOT11, CNOT12, CNOT4, CNOT6L, CNOT7, CNOT8, CNP, CNPPD1, CNPY2, CNPY3, CNTRL, COA1, COA3, COA6,
COA6-AS1, COA7, COA8, COASY, COBL, COBLL1, COCH, COG1, COG3, COG4, COG7, COG8, COIL, COL11A2, COL26A1, COL27A1, COLGALT1, COMMD1, COMMD10, COMMD3, COMMD3-BMI1, COMMD7, COMT, COP1, COPE,
COPS2, COPS3, COPS5, COPS6, COPS7A, COPS7B, COPS8, COPS8-DT, COPS9, COPZ1, COQ10A, COQ10B, COQ5, COQ7, COQ7-DT, COQ8A, COQ8B, COQ9, CORO1C, CORO2A, CORO6, CORO7, COSMOC, COX10, COX10-DT,
COX16, COX20, COX4I1, COX5A, COX5B, COX6B1, COX6C, COX7C, COX8A, COXFA4, COXFA4L3, CPAP, CPEB1-AS1, CPEB2, CPEB2-DT, CPEB3, CPEB4, CPNE1, CPNE6, CPPED1, CPSF1, CPSF2, CPSF4, CPSF4L, CPSF6,
CPSF7, CPT1A, CPT1C, CRACR2B, CRAMP1, CRBN, CREB1, CREB3L2, CREB3L4, CREBRF, CREBZF, CREG1, CRELD1, CRELD2, CREM, CRIM1, CRIM1-DT, CRIP2, CRKL, CRLF1, CRLF3, CROCCP2, CRPPA, CRTC2, CRY2,
CRYBG2, CRYZL1, CRYZL2P, CRYZL2P-SEC16B, CS, CSAD, CSE1L, CSE1L-DT, CSF1, CSGALNACT2, CSK, CSKMT, CSNK1A1, CSNK1D, CSNK1E, CSNK1G1, CSNK1G2, CSNK2A1, CSNK2B, CSPP1, CSRNP2, CSTB, CSTBP1, CSTF2T, CSTF3,
CSTF3-DT, CSTPP1, CTBP1, CTBP1-DT, CTBP2, CTBS, CTC1, CTCFL, CTDNEP1, CTDP1, CTDSP1, CTDSP2, CTDSPL2, CTF1, CTH, CTIF, CTNNA1, CTNNA1-AS1, CTNNB1, CTNNBL1, CTPS1, CTR9, CTSA, CTSB, CTSC,
CTSD, CTSH, CTU2, CTXN1, CUEDC1, CUEDC2, CUL1, CUL2, CUL3, CUL4A, CUL4B, CUL9, CUX1, CWC22, CWC27, CXCL17, CXCL2, CXXC4, CYB561, CYB561A3, CYB561D1, CYB5A, CYB5D1, CYB5R3, CYBA,
CYBC1, CYC1, CYCS, CYGB, CYP20A1, CYP24A1, CYP26A1, CYP27B1, CYP2R1, CYP2W1, CYP51A1, CYP51A1-AS1, CYREN, CYRIB, CYTH1, CYTH2, CZIB, CZIB-DT, DACT3-AS1, DAG1, DAGLB, DALRD3, DANCR, DAP, DAPK1,
DARS2, DAXX, DBF4B, DBI, DBIL5P, DBN1, DBNDD1, DBNDD2, DBR1, DCAF11, DCAF17, DCAF5, DCAF6, DCAF8, DCLRE1B, DCP1A, DCP1B, DCPH1, DCPS, DCTD, DCTN2, DCTN6, DCTN6-DT, DCTPP1, DCUN1D3,
DCUN1D4, DCUN1D5, DCXR, DCXR-DT, DDAH2, DDB1, DDB2, DDC, DDI2, DDIT4, DDR1, DDRGK1, DDX1, DDX11L10, DDX11L2, DDX11L5, DDX17, DDX18, DDX19A, DDX19A-DT, DDX19B, DDX21, DDX25, DDX27, DDX31,
DDX39A, DDX39B, DDX39B-AS1, DDX3X, DDX3Y, DDX42, DDX49, DDX5, DDX50, DDX51, DDX54, DDX55, DDX59, DDX6, DEAF1, DECR1, DECR2, DEDD, DEDD2, DEGS1, DEK, DELE1, DENND1B, DENND2B, DENND3,
DENND4A, DENND4B, DENND6A, DENND6A-DT, DENND6B, DENR, DEPDC1, DEPDC1B, DEPDC4, DEPDC5, DEPDC7, DERA, DERL1, DERL2, DEXI, DFFA, DGCR8, DGKA, DGKE, DGKI, DGKQ, DGKZ, DGLUCY, DGUOK, DHCR7,
DHCR7-DT, DHPS, DHRS12, DHRS13, DHRS2, DHRS3, DHRS4-AS1, DHRS4L2, DHTKD1, DHX15, DHX30, DHX33, DHX35, DHX40, DHX8, DHX9, DIABLO, DIAPH1, DIDO1, DIMT1, DIP2A, DIP2B, DIP2C, DIPK1B, DIPK2A,
DISC1, DISP3, DKKL1, DLAT, DLC1, DLG4, DLG5, DLGAP1-AS6, DLGAP4, DLK1, DLL1, DLX1, DMAC2L, DMAP1, DMTF1, DMTF1-AS1, DMTN, DMXL1, DNA2, DNAAF19, DNAAF5, DNAAF8, DNAH14, DNAH3, DNAI4,
DNAJA1, DNAJA2, DNAJA2-DT, DNAJA3, DNAJA4, DNAJA4-DT, DNAJB1, DNAJB11, DNAJB12, DNAJB14, DNAJB2, DNAJB4, DNAJB6, DNAJC1, DNAJC11, DNAJC13, DNAJC14, DNAJC2, DNAJC27, DNAJC27-AS1, DNAJC3, DNAJC3-DT, DNAJC30, DNAJC5, DNAJC7,
DNAJC9-AS1, DNALI1, DNASE1, DNLZ, DNM1, DNM1L, DNM2, DNMBP-AS1, DNMT1, DNMT3B, DNPH1, DNTTIP2, DOC2A, DOCK5, DOCK7, DOCK7-DT, DOCK8, DOHH, DOK1, DOK4, DONSON, DORIP1, DOT1L, DOT1L-AS1, DPAGT1,
DPCD, DPF1, DPH6-DT, DPH7, DPP7, DPP8, DPP9, DPY19L2P3, DPY19L3, DPY19L3-DT, DPY19L4, DPYSL2, DR1, DRAM1, DRAM2, DRAP1, DRAXIN, DRC12, DRC4, DRC7, DRC8, DRG2, DSC2, DSE, DSP,
DST, DSTN, DSTYK, DTD1, DTL, DTNB, DTNBP1, DTWD1, DTWD2, DTX3L, DTYMK, DUS1L, DUS2, DUS3L, DUSP1, DUSP10, DUSP16, DUSP22, DUSP28, DUSP3, DUSP5, DUSP9, DUT, DUT-AS1, DVL3,
DXO, DYNC1LI2-DT, DYNC2I2, DYNLL1, DYNLL2, DYNLL2-DT, DYNLT2, DYRK1A, DYRK1B, DYRK2, DYRK3, E2F3, E2F4, E2F6, E2F7, E2F8, E4F1, EAF1, EAPP, EARS2, EBAG9, EBP, ECD, ECE2, ECHDC2,
ECI1, ECI1-AS1, ECI2, ECI2-DT, ECSIT, ECT2, EDC4, EDF1, EEA1, EED, EEF1A1, EEF1A1P23, EEF1AKMT1, EEF1AKMT3, EEF1D, EEF1E1, EEF2, EEF2K, EEFSEC, EEPD1, EFCAB14, EFCAB5, EFCAB7, EFEMP2, EFHB,
EFHD1, EFNA1, EFNB3, EFTUD2, EGFL7, EGFL8, EGLN2, EGLN3, EGOT, EHBP1, EHBP1-AS1, EHBP1L1, EHD1, EHD2, EHF, EHMT1, EHMT2, EID3, EIF1, EIF1AD, EIF1B, EIF2A, EIF2AK1, EIF2AK2, EIF2B1,
EIF2B3, EIF2B4, EIF2D, EIF3D, EIF3E, EIF3F, EIF3J, EIF3J-DT, EIF3M, EIF4A1, EIF4A2, EIF4E, EIF4E2, EIF4EBP2, EIF4G1, EIF4G2, EIF4G3, EIF5, EIF5A, EIF5A2, EIF5B, EIF6, ELAC1, ELAVL1, ELF1,
ELF2, ELF4, ELK3, ELK4, ELL2, ELMOD3, ELOA, ELOA-AS1, ELOC, ELOVL1, ELOVL2, ELOVL2-AS1, ELOVL6, ELP1, ELP3, ELP5, ELP6, EMC1, EMC1-AS1, EMC10, EMC4, EMC7, EMC8, EMC9, EMILIN2,
EML1, EML2, EML3, EML4, EMP3, ENDOG, ENG, ENKUR, ENO1-AS1, ENO3, ENOSF1, ENOX2, ENPP3, ENSA, ENSG00000004866, ENSG00000100101, ENSG00000111671, ENSG00000115239, ENSG00000120341, ENSG00000120709, ENSG00000124224, ENSG00000124593, ENSG00000133961, ENSG00000139323, ENSG00000140650,
ENSG00000141858, ENSG00000141979, ENSG00000142539, ENSG00000144455, ENSG00000144785, ENSG00000145075, ENSG00000150526, ENSG00000154874, ENSG00000156273, ENSG00000158169, ENSG00000159216, ENSG00000163602, ENSG00000164053, ENSG00000167774, ENSG00000168852, ENSG00000169093, ENSG00000170919, ENSG00000171570, ENSG00000176124, ENSG00000176654, ENSG00000176912, ENSG00000176933, ENSG00000177337, ENSG00000181135, ENSG00000181222,
ENSG00000182912, ENSG00000184068, ENSG00000184220, ENSG00000184414, ENSG00000186184, ENSG00000186301, ENSG00000186854, ENSG00000188002, ENSG00000188365, ENSG00000196205, ENSG00000196295, ENSG00000196605, ENSG00000197536, ENSG00000197670, ENSG00000197912, ENSG00000197943, ENSG00000198923, ENSG00000199691, ENSG00000203497, ENSG00000203546, ENSG00000203804, ENSG00000204055, ENSG00000204422, ENSG00000204709, ENSG00000205534,
ENSG00000206417, ENSG00000206828, ENSG00000212978, ENSG00000213160, ENSG00000213204, ENSG00000213453, ENSG00000213888, ENSG00000213946, ENSG00000214646, ENSG00000215006, ENSG00000215237, ENSG00000215790, ENSG00000215838, ENSG00000215878, ENSG00000216775, ENSG00000217631, ENSG00000218048, ENSG00000218596, ENSG00000218757, ENSG00000219391, ENSG00000220347, ENSG00000221514, ENSG00000223398, ENSG00000223508, ENSG00000223635,
ENSG00000223653, ENSG00000223745, ENSG00000223804, ENSG00000224032, ENSG00000224043, ENSG00000224086, ENSG00000224157, ENSG00000224418, ENSG00000224467, ENSG00000224505, ENSG00000224614, ENSG00000224916, ENSG00000225039, ENSG00000225293, ENSG00000225398, ENSG00000225506, ENSG00000225513, ENSG00000225675, ENSG00000225806, ENSG00000225850, ENSG00000226239, ENSG00000226243, ENSG00000226314, ENSG00000226386, ENSG00000226419,
ENSG00000226435, ENSG00000226553, ENSG00000226580, ENSG00000226803, ENSG00000226864, ENSG00000226933, ENSG00000227036, ENSG00000227398, ENSG00000227634, ENSG00000227766, ENSG00000227775, ENSG00000227946, ENSG00000228043, ENSG00000228065, ENSG00000228175, ENSG00000228242, ENSG00000228265, ENSG00000228274, ENSG00000228288, ENSG00000228327, ENSG00000228350, ENSG00000228393, ENSG00000228445, ENSG00000228624, ENSG00000228709,
ENSG00000228791, ENSG00000228918, ENSG00000228998, ENSG00000229167, ENSG00000229237, ENSG00000229388, ENSG00000229497, ENSG00000229539, ENSG00000229766, ENSG00000229862, ENSG00000229931, ENSG00000229947, ENSG00000230021, ENSG00000230161, ENSG00000230185, ENSG00000230201, ENSG00000230555, ENSG00000230647, ENSG00000230955, ENSG00000231154, ENSG00000231160, ENSG00000231234, ENSG00000231265, ENSG00000231655, ENSG00000231770,
ENSG00000231793, ENSG00000231840, ENSG00000232065, ENSG00000232104, ENSG00000232121, ENSG00000232369, ENSG00000232412, ENSG00000232493, ENSG00000232504, ENSG00000232518, ENSG00000232805, ENSG00000232970, ENSG00000233058, ENSG00000233098, ENSG00000233203, ENSG00000233246, ENSG00000233396, ENSG00000233547, ENSG00000233683, ENSG00000233797, ENSG00000233806, ENSG00000233825, ENSG00000233871, ENSG00000233937, ENSG00000234233,
ENSG00000234279, ENSG00000234494, ENSG00000234509, ENSG00000234816, ENSG00000234925, ENSG00000235042, ENSG00000235214, ENSG00000235351, ENSG00000235415, ENSG00000235663, ENSG00000235681, ENSG00000236153, ENSG00000236200, ENSG00000236269, ENSG00000236318, ENSG00000236514, ENSG00000236519, ENSG00000236535, ENSG00000236555, ENSG00000236591, ENSG00000236617, ENSG00000236751, ENSG00000237004, ENSG00000237054, ENSG00000237107,
ENSG00000237298, ENSG00000237436, ENSG00000237620, ENSG00000237753, ENSG00000237945, ENSG00000238018, ENSG00000238045, ENSG00000238123, ENSG00000238290, ENSG00000239899, ENSG00000239969, ENSG00000240163, ENSG00000240429, ENSG00000240790, ENSG00000240875, ENSG00000241907, ENSG00000242531, ENSG00000242797, ENSG00000243024, ENSG00000243280, ENSG00000244036, ENSG00000244065, ENSG00000244086, ENSG00000244255, ENSG00000244300,
ENSG00000244513, ENSG00000244573, ENSG00000244879, ENSG00000245322, ENSG00000245552, ENSG00000245694, ENSG00000245904, ENSG00000245910, ENSG00000245958, ENSG00000245970, ENSG00000246250, ENSG00000246560, ENSG00000246575, ENSG00000247199, ENSG00000247735, ENSG00000248015, ENSG00000248092, ENSG00000248278, ENSG00000248925, ENSG00000249085, ENSG00000249240, ENSG00000249494, ENSG00000249572, ENSG00000249673, ENSG00000249740,
ENSG00000249898, ENSG00000250061, ENSG00000250159, ENSG00000250222, ENSG00000250250, ENSG00000250264, ENSG00000250299, ENSG00000250634, ENSG00000250666, ENSG00000251151, ENSG00000251396, ENSG00000251450, ENSG00000251461, ENSG00000251680, ENSG00000253047, ENSG00000253133, ENSG00000253257, ENSG00000253320, ENSG00000253552, ENSG00000253582, ENSG00000253603, ENSG00000253669, ENSG00000253695, ENSG00000254010, ENSG00000254286,
ENSG00000254333, ENSG00000254483, ENSG00000254670, ENSG00000254678, ENSG00000254732, ENSG00000254762, ENSG00000254860, ENSG00000255136, ENSG00000255139, ENSG00000255144, ENSG00000255210, ENSG00000255432, ENSG00000255439, ENSG00000255507, ENSG00000255552, ENSG00000255568, ENSG00000255585, ENSG00000255835, ENSG00000255872, ENSG00000255921, ENSG00000255949, ENSG00000255966, ENSG00000255992, ENSG00000256028, ENSG00000256030

Factor: PRPF4 (pre-mRNA splicing tri-snRNP complex factor PRPF4)
